# NEDD8 activating enzyme activity

Organism: Xenopus tropicalis
Source: Gene Ontology annotations
Aspect: molecular function
Evidence codes: IBA biological aspect of ancestor; IEA electronic annotation

Catalysis of the initiation of the NEDD8 (RUB1) conjugation cascade.

Genes annotated directly (2):
- nae1 (NEDD8 activating enzyme E1 subunit 1): enables, IEA
- uba3 (ubiquitin like modifier activating enzyme 3): enables, IEA; IBA

Identifier: GO:0019781
Synonyms: RUB1 activating enzyme activity
Parent terms: is a ubiquitin-like modifier activating enzyme activity
